iModulon: uncharacterized-2 iModulon
Species: Bacillus subtilis 168
Database: iModulonDB, dataset modulome
Category: Uncharacterized
Method: independent component analysis of an RNA expression compendium
Expression variance explained: 0.14%

Member genes:
- yaaL (BSU_00220): unknown [Function unknown]
- ybbU (BSU_01790): hypothetical protein
- skfB (BSU_01920): AdoMet radical sactisynthase
- ybdJ (BSU_02000): two-component response regulator ([SW|OmpR family]) [Signal transduction]
- ybfI (BSU_02220): unknown [Transcription]
- ycgS (BSU_03260): unknown [Lipid transport and metabolism]
- gerKA (BSU_03700): nutrient receptor [Amino acid transport and metabolism]
- lrpC (BSU_04250): DNA-binding and -bending protein [Transcription]
- BSU_04345: hypothetical protein
- fbpB (BSU_04530): [[protein|F899F1EE27E6D503BCC06BC52E3C7FD80B8EF725]]-regulated basic protein, acts as RNA chaperone for [[protein|CE542AE1A32CCD1ABB259E6159F7A37A8078E189]], response to iron limitation [Function unknown]
- immR (BSU_04820): transcriptional repressor ([SW|Xre family])
- ydcO (BSU_04840): unknown
- yddM (BSU_05030): unknown
- ydeA (BSU_05110): glyoxalase III-like enzyme [Function unknown]
- aseR (BSU_05330): transcriptional repressor ([SW|ArsR family]) [Transcription]
- ydzP (BSU_05408): unknown
- ydzQ (BSU_05409): unknown
- ydhD (BSU_05710): spore coat glycosylase [Cell wall/membrane/envelope biogenesis]
- ydhF (BSU_05730): unknown [Function unknown]
- gmuB (BSU_05810): glucomannan-specific lichenan-specific [[category|SW 1.2.2|PTS]], EIIB component [Carbohydrate transport and metabolism]
- ydhU/2 (BSU_05899): unknown
- ydiD (BSU_05930): unknown [Transcription]
- ydzT/1 (BSU_06033): unknown
- ydzT/3 (BSU_06036): unknown
- ydzV (BSU_06049): unknown
- ydzW/2 (BSU_06074): unknown
- gutP (BSU_06160): glucitol permease [Carbohydrate transport and metabolism]
- ydzJ (BSU_06269): unknown
- phrH (BSU_06839): secreted regulator of the activity of phosphatase [[protein|BA85E2C2E2A6B76FAFA31EBDBF466324C9B021C8]]
- yflJ (BSU_07660): unknown [Function unknown]
- yflI (BSU_07670): unknown [Function unknown]
- yfjT (BSU_07970): unknown [Function unknown]
- sspK (BSU_08550): small acid-soluble spore protein (minor) SASP [Function unknown]
- ygzA (BSU_08770): unknown [Function unknown]
- senS (BSU_08810): transcriptional regulator
- sscA (BSU_09958): small spore protein
- sscB (BSU_09959): spore and germination protein
- yhfF (BSU_10210): unknown [Function unknown]
- cotW (BSU_11770): spore crust protein (insoluble fraction) [Function unknown]
- yjcA (BSU_11790): unknown [Function unknown]
- yjdJ (BSU_12070): unknown
- phrA (BSU_12440): phosphatase ([[protein|25D89EF3C4D57B3E6F9AB0210029651F74356906]]) inhibitor
- ykzK (BSU_12539): unknown
- xpf (BSU_12560): PBSX prophage RNA polymerase sigma factor [Transcription]
- xkzB (BSU_12672): unknown
- xhlA (BSU_12790): unknown [Function unknown]
- spoIISC (BSU_12815): three component toxin / antitoxin / antitoxin SpoIISABC, antitoxin C
- hmp (BSU_13040): flavohemoglobin [Energy production and conversion]
- ykoI (BSU_13270): unknown [Function unknown]
- ykoV (BSU_13410): DNA-end-binding protein Ku [Replication, recombination and repair]
- sr1 (BSU_14629): small regulatory RNA, regulatory peptide
- fliE (BSU_16200): flagellar hook-basal body protein [Cell motility]
- ylzJ (BSU_16799): germination protein [Function unknown]
- ebrA (BSU_17300): multidrug efflux transporter [Inorganic ion transport and metabolism]
- ynaG (BSU_17550): unknown
- ynzI (BSU_17559): unknown
- ynaI (BSU_17560): unknown [Amino acid transport and metabolism]
- ynzJ (BSU_17678): unknown
- BSU_17689: conserved protein of unknown function
- tatAC (BSU_17710): component of the twin-arginine translocation pathway
- yndD (BSU_17750): part of the [[protein|AE28299B0F274B189DD90554A5A4F7B9A9479B60]]-[[protein|B14179D0EF5D3493E5CDB8E15378A5088B4FFD10]]-[[protein|2211659780DEC3F4131B127E68EEF626534DF4BE]] germinant receptor
- yndE (BSU_17760): part of the [[protein|AE28299B0F274B189DD90554A5A4F7B9A9479B60]]-[[protein|B14179D0EF5D3493E5CDB8E15378A5088B4FFD10]]-[[protein|2211659780DEC3F4131B127E68EEF626534DF4BE]] germinant receptor [Intracellular trafficking and secretion]
- yneA (BSU_17860): checkpoint enforcement protein [Cell cycle control and cell division]
- yngHB (BSU_18239): acyl-CoA carboxylase subunit [Lipid transport and metabolism]
- yoaQ (BSU_18700): unknown [Function unknown]
- yozF (BSU_18710): unknown [Function unknown]
- yoaU (BSU_18760): transcriptional regulator ([SW|LysR family]) [Transcription]
- yozH (BSU_18860): unknown
- yozZ (BSU_18909): unknown
- yojB (BSU_19510): unknown
- yoyF (BSU_19669): unknown
- yodP (BSU_19700): beta-lysine acetyltransferase [Transcription]
- yotH (BSU_19880): unknown
- yotE (BSU_19910): unknown
- BSU_19915: hypothetical protein
- yotD (BSU_19920): unknown
- yosR (BSU_20030): thioredoxin [Post-translational modification, protein turnover, and chaperones]
- yosH (BSU_20120): unknown
- yoqO (BSU_20560): unknown
- yoqB (BSU_20690): unknown
- yopX (BSU_20730): unknown
- yopU (BSU_20760): unknown
- yoyH (BSU_20928): unknown
- yonS (BSU_21010): unknown
- yonP (BSU_21030): unknown
- youB (BSU_21329): conserved phage protein of unknown function; phage SPbeta
- BSU_21638: hypothetical protein; phage SPbeta
- BSU_21639: hypothetical protein; phage SPbeta
- ypmT (BSU_21720): unknown [Function unknown]
- ypgQ (BSU_21890): Mn2+-dependent pyrophosphohydrolase [Function unknown]
- sspL (BSU_22000): small acid-soluble spore protein (minor SASP)
- yptA (BSU_22160): unknown
- ypzH (BSU_22849): unknown [Function unknown]
- ypzI (BSU_22869): unknown
- ypfB (BSU_22900): unknown [Function unknown]
- mciZ (BSU_23616): [[protein|41872E2EF00C79918DD077F2EF78F37E24FEB110]] inhibition peptide
- yqjZ (BSU_23680): unknown [Function unknown]
- BSU_24205: hypothetical protein
- comGD (BSU_24700): minor pseudopilin
- yqzM (BSU_25569): unknown [Function unknown]
- comEB (BSU_25580): late competence protein [Nucleotide transport and metabolism]
- yqbH (BSU_26110): unknown [Function unknown]
- yqbC (BSU_26160): unknown [Function unknown]
- yqbB (BSU_26170): unknown [Function unknown]
- yqaF (BSU_26340): unknown [Transcription]
- yqaC (BSU_26370): unknown [Nucleotide transport and metabolism]
- yrdF (BSU_26730): unknown [Transcription]
- yrdD/2 (BSU_26749): unknown
- BSU_27085: hypothetical protein
- yrzK (BSU_27570): unknown
- yrvC (BSU_27640): unknown [Inorganic ion transport and metabolism]
- BSU_27786: hypothetical protein
- BSU_28509: CDS C-terminal fragment
- ytcD (BSU_29030): [SW|MarR family|MarR/DUF24 family] transcription regulator [Transcription]
- BSU_29845: hypothetical protein
- ytzH (BSU_29910): unknown [Function unknown]
- yteS (BSU_30110): unknown [Carbohydrate transport and metabolism]
- yteR (BSU_30120): galacturonyl hydrolase, catalyses intracellular degradation of disaccharides generated by [[protein|217BAA94FB926CDA7CA8800BC6B08371792CEE31]] [Carbohydrate transport and metabolism]
- ytrD (BSU_30430): [SW|ABC transporter] (hydrophobic protein, probably channel protein)
- ytjA (BSU_30680): hemolysin [Function unknown]
- yuzI (BSU_31319): unknown [Function unknown]
- mstX (BSU_31321): MISTIC [Function unknown]
- yufS (BSU_31590): unknown
- degQ (BSU_31720): pleiotropic regulator
- BSU_31725: hypothetical protein
- ybdZ (BSU_31959): unknown [Function unknown]
- yuzJ (BSU_32469): unknown
- rghR (BSU_33660): transcriptional repressor ([SW|Xre family]) [Transcription]
- epsO (BSU_34220): unknown
- yveF (BSU_34420): unknown
- hisH (BSU_34890): imidazole glycerol phosphate synthase (glutaminase subunit) [Amino acid transport and metabolism]
- swrA (BSU_35230): swarming motility protein
- tuaA/1 (BSU_35609): lipid carrier sugar transferase
- yvzH (BSU_35679): unknown
- yvzI (BSU_35698): putative CDP-glycerol:poly(glycerophosphate) glycerophosphotransferase
- BSU_36215: hypothetical protein
- BSU_36499: hypothetical protein
- ywzF (BSU_36669): unknown
- BSU_37089: hypothetical protein
- sboA (BSU_37350): subtilosin A
- sboX (BSU_37360): bacteriocin-like product
- ywzH (BSU_38499): unknown
- yxzF (BSU_38610): unknown [Function unknown]
- yxiH (BSU_39180): unknown
- yxiG (BSU_39190): unknown [Function unknown]
- yxeM (BSU_39500): putative S-(2-succino)cysteine [SW|ABC transporter] (binding protein) [Cell wall/membrane/envelope biogenesis]
- snaB (BSU_39510): S-(2-succino)cysteine N-acetyltransferase [Transcription]
- yydH (BSU_40160): membrane protease [Post-translational modification, protein turnover, and chaperones]
- yyzB (BSU_40460): unknown
- yyzJ (BSU_40574): unknown
- yybK (BSU_40610): [SW|ABC transporter ](membrane protein)
- yyaT (BSU_40720): unknown
